oxidation
Homo sapiens, Harmonizome dataset GeneRIF Biological Term Annotations

Set type: biological term
Association: gene-biological term associations from literature-supported statements describing functions of genes
Measurement: association by literature curation

Genes (301):
ABCA1, ABCB1, ABCC1, ABCD3, ACACA, ACACB, ACAD10, ACAD9, ACADL, ACADM, ACAT2, ACBD3, ACHE, ACO2, ACSM3, ACSS2, ADCY1, ADH1C, ADH4, ADIPOQ, ADRB2, ADRB3, AGER, AGL, AGT,
AKR1B10, ALB, ALDH1A1, ALDH2, ALDH3A2, ALDH7A1, ALKBH2, ALOX12, AMBP, APOA1, APOA2, APOA4, APOB, APOC2, APOD, APOE, APOH, APP, AS3MT, ATG4A, ATM, ATP2A2, BAX, BCL2, BCL2L1,
BDNF, BMPR2, CAPN1, CAT, CBS, CD36, CDC42, CFL1, CHMP2B, CIDEA, CIDEC, CKB, CLCN3, CLEC7A, CLIC1, CNR1, CP, CPT1A, CPT2, CR2, CRAT, CROT, CSF3, CYBA, CYP19A1,
CYP2A6, CYP2C19, CYP2D6, CYP2E1, CYP2W1, CYP3A4, DEFB1, DEFB103B, DNAJB11, ECI2, EDN1, EGFR, EGR1, ENHO, ERCC6, ERO1A, ERO1B, ESR1, ESRRA, FABP4, FAS, FASN, FCGR2A, FCGRT, FGF19,
FGF21, FLT3, FTH1, FTMT, FTO, FURIN, FYB1, GAPDH, GCG, GCH1, GCHFR, GCK, GLP1R, GLRX, GLUL, GOLGA3, GPR119, GPX1, GSTP1, GUCY1B1, GZMB, HEMK2, HEPH, HIF1A, HMGB1,
HMGCS2, HMOX1, HNP1, HP, HPGD, HSD11B1, HSD17B1, HSD17B2, HSPG2, IDE, IDO1, IGF1, IGHV1-69, IL1R1, IL6, INSR, ITGB2, KCNH2, KCNMA1, KDR, KEAP1, KSR2, LCAT, LDLR, LEPR,
LETM1, LGALS1, LIPE, LMNA, LONP1, LPL, LRP1, LRPPRC, MAOB, MAP3K5, MAPK1, MAPK14, MAPK8, MAPT, MC3R, MEF2D, MFN2, MICAL1, MIR33A, MLYCD, MME, MPC1, MPC2, MPO, MSRA,
MUTYH, NADK2, NEIL1, NEIL3, NFE2L2, NGB, NOS2, NOS3, NOX4, NPPB, NQO1, NQO2, NR1D2, NR1H4, NUDT5, OGG1, OLR1, OXR1, PARK7, PDHA1, PDIA2, PDIA3, PDK4, PER2, PIAS4,
PIN1, PKM, PLA2G10, PLA2G2A, PLA2G7, PLAT, PLCG1, PLIN1, PLIN3, PLIN5, PNMT, PON1, PON3, PPARA, PPARD, PPARG, PPARGC1A, PRDX1, PRDX2, PRDX5, PRDX6, PRKAB1, PRLR, PRNP, PRRX2,
PTEN, PTGS2, PTPN11, PTPN6, PTPRJ, QDPR, QSOX1, RBP1, RDH10, RELA, RLBP1, RPS6KB1, RYR1, S100A8, S100A9, SCG3, SEC14L2, SECISBP2, SELENOP, SERPINA1, SFTPA1, SFTPB, SIRT1, SIRT3, SIRT6,
SLC16A1, SLC18A2, SLC25A14, SLC25A31, SLC25A4, SLC27A1, SLC2A1, SLC3A2, SLC7A5, SLPI, SNCA, SOD1, SOD2, SQOR, SRC, SREBF1, SREBF2, SRR, SUFU, SUOX, TAC1, TARDBP, TBXA2R, TDO2, TET3,
TGFB1, TGFBI, TGM2, THOP1, TNF, TNFAIP3, TOP1, TP53, TPH2, TTR, TXN, TXNIP, UCHL1, UCP2, UCP3, UTS2, VDAC1, VEGFA, VIM, VWF, WRN, XDH, XIAP, XRCC1, XRCC5,
XRCC6
